# Skin - Sun Exposed (Lower Leg) Male 40-49

Organism: Homo sapiens
Source: Enrichr library GTEx Tissues V8 2023
Set type: genes expressed above or below average in a tissue or tissue sample
Resource: https://gtexportal.org/home/

Up-regulated or higher (100):
- AADACL2 (arylacetamide deacetylase like 2)
- ABCA12 (ATP binding cassette subfamily A member 12)
- ACER1 (alkaline ceramidase 1)
- ADGRF2P (adhesion G protein-coupled receptor F2, pseudogene)
- ADGRF4 (adhesion G protein-coupled receptor F4)
- AHNAK2 (AHNAK nucleoprotein 2)
- ALOX12B (arachidonate 12-lipoxygenase, 12R type)
- ALOXE3 (arachidonate epidermal lipoxygenase 3)
- ANKRD35 (ankyrin repeat domain 35)
- ASPRV1 (aspartic peptidase retroviral like 1)
- ATP6V1C2 (ATPase H+ transporting V1 subunit C2)
- BPIFC (BPI fold containing family C)
- C2CD4D (C2 calcium dependent domain containing 4D)
- C3orf52 (chromosome 3 open reading frame 52)
- CALML5 (calmodulin like 5)
- CASP14 (caspase 14)
- CDHR1 (cadherin related family member 1)
- CDSN (corneodesmosin)
- CLDN1 (claudin 1)
- CLEC2A (C-type lectin domain family 2 member A)
- CTNNBIP1 (catenin beta interacting protein 1)
- CYP4F22 (cytochrome P450 family 4 subfamily F member 22)
- DAPL1 (death associated protein like 1)
- DEGS1 (delta 4-desaturase, sphingolipid 1)
- DLX3 (distal-less homeobox 3)
- DLX5 (distal-less homeobox 5)
- DMKN (dermokine)
- DSC1 (desmocollin 1)
- DSC3 (desmocollin 3)
- DSG1 (desmoglein 1)
- DSP (desmoplakin)
- EFNA3 (ephrin A3)
- EPHB3 (EPH receptor B3)
- ETV3 (ETS variant transcription factor 3)
- EXPH5 (exophilin 5)
- FLG (filaggrin)
- FLG2 (filaggrin 2)
- FOXN1 (forkhead box N1)
- GAN (gigaxonin)
- GATA3 (GATA binding protein 3)
- GJB4 (gap junction protein beta 4)
- GSDMA (gasdermin A)
- HELT (helt bHLH transcription factor)
- HS3ST6 (heparan sulfate-glucosamine 3-sulfotransferase 6)
- IDE (insulin degrading enzyme)
- IFFO2 (intermediate filament family orphan 2)
- IGFL3 (IGF like family member 3)
- IL36B (interleukin 36 beta)
- IL36R (interleukin 36 receptor)
- IL36RN (interleukin 36 receptor antagonist)
- IL37 (interleukin 37)
- KCNK7 (potassium two pore domain channel subfamily K member 7)
- KLC3 (kinesin light chain 3)
- KLK7 (kallikrein related peptidase 7)
- KLRF2 (killer cell lectin like receptor F2)
- KPLCE (KPRP N-terminal and LCE C-terminal like protein)
- KPRP (keratinocyte proline rich protein)
- KRT1 (keratin 1)
- KRT10 (keratin 10)
- KRT2 (keratin 2)
- KRT80 (keratin 80)
- LAMB4 (laminin subunit beta 4)
- LCE2B (late cornified envelope 2B)
- LCE4A (late cornified envelope 4A)
- LIPM (lipase family member M)
- LY6G6C (lymphocyte antigen 6 family member G6C)
- LYPD5 (LY6/PLAUR domain containing 5)
- MYCL (MYCL proto-oncogene, bHLH transcription factor)
- NIPAL4 (NIPA like domain containing 4)
- PERP (p53 apoptosis effector related to PMP22)
- PKP1 (plakophilin 1)
- PLA2G4E (phospholipase A2 group IVE)
- PLA2G4F (phospholipase A2 group IVF)
- PNPLA1 (patatin like domain 1, omega-hydroxyceramide transacylase)
- POF1B (POF1B actin binding protein)
- POU2F3 (POU class 2 homeobox 3)
- PSAPL1 (prosaposin like 1)
- RDH12 (retinol dehydrogenase 12)
- RNF39 (ring finger protein 39)
- RORA (RAR related orphan receptor A)
- SBSN (suprabasin)
- SDR42E1 (short chain dehydrogenase/reductase family 42E, member 1)
- SDR9C7 (short chain dehydrogenase/reductase family 9C member 7)
- SERPINA12 (serpin family A member 12)
- SERPINB7 (serpin family B member 7)
- SLC46A2 (solute carrier family 46 member 2)
- SPRR2G (small proline rich protein 2G)
- SRY (sex determining region Y)
- TGM5 (transglutaminase 5)
- THEM5 (thioesterase superfamily member 5)
- TINCR (TINCR ubiquitin domain containing)
- TMEM45A (transmembrane protein 45A)
- TMEM86A (transmembrane protein 86A)
- TMPRSS13 (transmembrane serine protease 13)
- TRIM35 (tripartite motif containing 35)
- TRPM1 (transient receptor potential cation channel subfamily M member 1)
- TUFT1 (tuftelin 1)
- UNC93A (unc-93 homolog A)
- WFDC5 (WAP four-disulfide core domain 5)
- XKRX (XK related X-linked)
